Organism: Rattus norvegicus
Source: Rat Genome Database disease ontology annotations
Further genes annotated only to more specific terms: 5411
Evidence codes: ISO sequence orthology

Genes annotated directly (29):
- Atl1 (atlastin GTPase 1): ISO from ClinVar PMID:15184642
- Gnptg (N-acetylglucosamine-1-phosphate transferase subunit gamma): ISO from ClinVar PMID:25741868
- Ercc6 (ERCC excision repair 6, chromatin remodeling factor): ISO from ClinVar PMID:18628313
- Cacna1a (calcium voltage-gated channel subunit alpha1 A): ISO from ClinVar PMID:25741868
- Npr3 (natriuretic peptide receptor 3): ISO PMID:10468599
- Sptbn2 (spectrin, beta, non-erythrocytic 2): ISO from ClinVar PMID:25401298
- Lama2 (laminin subunit alpha 2): ISO from ClinVar PMID:18700894
- Ndufv1 (NADH:ubiquinone oxidoreductase core subunit V1): ISO from ClinVar PMID:25741868
- Tanc2 (tetratricopeptide repeat, ankyrin repeat and coiled-coil containing 2): ISO from ClinVar PMID:25741868
- Cabp2 (calcium binding protein 2): ISO from ClinVar PMID:25741868
- Mn1 (MN1 proto-oncogene, transcriptional regulator): ISO from ClinVar PMID:25741868
- Gne (glucosamine (UDP-N-acetyl)-2-epimerase/N-acetylmannosamine kinase): ISO from ClinVar PMID:12497639
- Col6a2 (collagen type VI alpha 2 chain): ISO from ClinVar PMID:25741868
- Cyp27a1 (cytochrome P450, family 27, subfamily a, polypeptide 1): ISO from ClinVar PMID:10430841
- Kif1a (kinesin family member 1A): ISO from ClinVar PMID:25741868
- Stub1 (STIP1 homology and U-box containing protein 1): ISO from ClinVar PMID:24719489
- Pomt2 (protein-O-mannosyltransferase 2): ISO from ClinVar PMID:25741868
- Gli1 (GLI family zinc finger 1): ISO from ClinVar PMID:25741868
- Mfn2 (mitofusin 2): ISO from ClinVar PMID:21326314
- Dmd (dystrophin): ISO from ClinVar PMID:16199547
- Slc26a3 (solute carrier family 26 member 3): ISO from ClinVar PMID:25741868
- Mapk8ip3 (mitogen-activated protein kinase 8 interacting protein 3): ISO from ClinVar PMID:25741868
- Dok7 (docking protein 7): ISO from ClinVar PMID:25741868
- Sart3 (spliceosome associated factor 3, U4/U6 recycling protein): ISO from ClinVar PMID:37296101
- Mre11 (MRE11 double strand break repair nuclease): ISO from ClinVar PMID:10612394
- Spg11 (SPG11 vesicle trafficking associated, spatacsin): ISO from ClinVar PMID:19105190
- Naxd (NAD(P)HX dehydratase): ISO from ClinVar PMID:25741868
- Plec (plectin): ISO from ClinVar PMID:25741868
- Dysf (dysferlin): ISO from ClinVar PMID:16010686

Disease: musculoskeletal system disease
A disease of anatomical entity that occurs in the muscular and/or skeletal system.
Identifier: DOID:17
Synonyms: musculoskeletal disease; musculoskeletal diseases; orthopedic disorder; orthopedic disorders
Parent terms: is a disease of anatomical entity
Child terms with annotated genes: autoimmune disease of musculoskeletal system (973); musculoskeletal system cancer (1924); muscular disease (1344); bone disease (3948); cartilage disease (509); neuromuscular disease (1642); connective tissue disease (4443); BILIARY, RENAL, NEUROLOGIC, AND SKELETAL SYNDROME (1); Jaw Diseases (560); Foot Deformities (395); Musculoskeletal Abnormalities (1935); Foot Diseases (20); INTELLECTUAL DEVELOPMENTAL DISORDER WITH MUSCLE TONE ABNORMALITIES AND DISTAL SKELETAL DEFECTS (1); Hand Deformities (109); fasciitis (1)
